LB771-HNC
Homo sapiens, Harmonizome dataset Sanger Dependency Map Cancer Cell Line Proteomics

Link: https://cellmodelpassports.sanger.ac.uk/passports/SIDM00182
Set type: cell line
Association: gene-cell line associations by differential expression of genes across cell lines
Measurement: protein expression by mass spectrometry

Higher abundance (99):
ALDH1L1, DCUN1D1, AKR1C3, L1RE1, SEC62, FZD7, SLC1A5, NMI, MAFG, RBM39, SRXN1, TIMM50, GFM2, TOMM5, STRBP, SOX2, ARHGAP30, SMARCA5, COG2, FAM20B, SUPT6H, G6PD, POLDIP2, TXNRD1, NFRKB,
PHIP, SMIM8, POGZ, FREM2, ATAD5, CES1P1, CES1, AKR1D1, DNASE2, LRCH2, CHAMP1, PYCR2, SMARCA2, PTGR1, TBL1XR1, RTF1, IGF1R, ACTL6A, PAM16, IDH1, PBXIP1, CXorf38, H1-1, JAG1, ILF3,
SLIT2, BAZ1B, KLF5, TARS2, RAP2B, EARS2, SLTM, ME1, BRD1, ABCF3, GSR, CLPX, SPATA16, NUFIP2, DNAJC19, TRMT2B, NUDT19, FXR1, ALDH3A2, ALDH1L2, DHRS4, FLAD1, APP, PLCD1, GLYR1,
ADO, NUSAP1, MOV10, TRA2B, KRT16, RMDN3, TOMM40, RBM3, CBR1, ABCC1, UGP2, IVD, ADAR, CGNL1, NRCAM, CACNA2D1, GATAD2B, SLC38A1, HNRNPUL1, HSD3B1, SNX27, CKAP5, TRIP12, PCYT1A

Lower abundance (99):
- ACAA2 (acetyl-CoA acyltransferase 2)
- ACADM (acyl-CoA dehydrogenase medium chain)
- ADGRE5 (adhesion G protein-coupled receptor E5)
- AGAP3 (ArfGAP with GTPase domain, ankyrin repeat and PH domain 3)
- AIF1L (allograft inflammatory factor 1 like)
- ARIH1 (ariadne RBR E3 ubiquitin protein ligase 1)
- ATP6V0D1 (ATPase H+ transporting V0 subunit d1)
- BAG1 (BAG cochaperone 1)
- BCAP31 (B cell receptor associated protein 31)
- C2CD2L (C2CD2 like)
- CAPS (calcyphosine)
- CAPZA1 (capping actin protein of muscle Z-line subunit alpha 1)
- CCDC43 (coiled-coil domain containing 43)
- CEP131 (centrosomal protein 131)
- CEPT1 (choline/ethanolamine phosphotransferase 1)
- CKS2 (CDC28 protein kinase regulatory subunit 2)
- CLCC1 (chloride channel CLIC like 1)
- CLGN (calmegin)
- COL10A1 (collagen type X alpha 1 chain)
- COL1A1 (collagen type I alpha 1 chain)
- DCTN6 (dynactin subunit 6)
- DDX31 (DEAD-box helicase 31)
- DDX55 (DEAD-box helicase 55)
- DIP2A (DIP2 acetate--CoA ligase A)
- DNASE1L1 (deoxyribonuclease 1 like 1)
- DOCK2 (dedicator of cytokinesis 2)
- EIF2B2 (eukaryotic translation initiation factor 2B subunit beta)
- EIF2B4 (eukaryotic translation initiation factor 2B subunit delta)
- EIF2D (eukaryotic translation initiation factor 2D)
- ENDOG (endonuclease G)
- EXOC2 (exocyst complex component 2)
- FBLIM1 (filamin binding LIM protein 1)
- FCHSD2 (FCH and double SH3 domains 2)
- FGD3 (FYVE, RhoGEF and PH domain containing 3)
- FGF11 (fibroblast growth factor 11)
- GLS2 (glutaminase 2)
- GLUD2 (glutamate dehydrogenase 2)
- GNPNAT1 (glucosamine-phosphate N-acetyltransferase 1)
- GTPBP6 (GTP binding protein 6)
- HDAC3 (histone deacetylase 3)
- HINT3 (histidine triad nucleotide binding protein 3)
- HMGA2 (high mobility group AT-hook 2)
- HSF1 (heat shock transcription factor 1)
- IFIT3 (interferon induced protein with tetratricopeptide repeats 3)
- LAGE3 (L antigen family member 3)
- LAMB3 (laminin subunit beta 3)
- LGALS1 (galectin 1)
- LYSMD2 (LysM domain containing 2)
- MAN2A1 (mannosidase alpha class 2A member 1)
- MAN2B2 (mannosidase alpha class 2B member 2)
- MED8 (mediator complex subunit 8)
- MEF2B (myocyte enhancer factor 2B)
- METTL1 (methyltransferase 1, tRNA methylguanosine)
- MGST2 (microsomal glutathione S-transferase 2)
- MNAT1 (MNAT1 component of CDK activating kinase)
- MPDU1 (mannose-P-dolichol utilization defect 1)
- MSRB3 (methionine sulfoxide reductase B3)
- MUC3A (mucin 3A, cell surface associated)
- MX1 (MX dynamin like GTPase 1)
- MYL6B (myosin light chain 6B)
- MZT1 (mitotic spindle organizing protein 1)
- NARS2 (asparaginyl-tRNA synthetase 2, mitochondrial)
- NPHS1 (NPHS1 adhesion molecule, nephrin)
- NRAS (NRAS proto-oncogene, GTPase)
- NSMCE2 (NSE2 SUMO ligase component of SMC5/6 complex)
- NUDT4 (nudix hydrolase 4)
- OR4A7P (olfactory receptor family 4 subfamily A member 7 pseudogene)
- PARD3B (par-3 family cell polarity regulator beta)
- PARP14 (poly(ADP-ribose) polymerase family member 14)
- PET117 (PET117 cytochrome c oxidase chaperone)
- PGK2 (phosphoglycerate kinase 2)
- PGM1 (phosphoglucomutase 1)
- PHLDA2 (pleckstrin homology like domain family A member 2)
- PIK3C3 (phosphatidylinositol 3-kinase catalytic subunit type 3)
- PIP5K1C (phosphatidylinositol-4-phosphate 5-kinase type 1 gamma)
- POP4 (POP4 ribonuclease P/MRP subunit)
- PRDX4 (peroxiredoxin 4)
- PTK2 (protein tyrosine kinase 2)
- PXN (paxillin)
- RAB32 (RAB32, member RAS oncogene family)
- RNF32 (ring finger protein 32)
- SACK1F (scaffolding CK1 anchoring protein F)
- SCFD2 (sec1 family domain containing 2)
- SCG2 (secretogranin II)
- SEC22B (SEC22 homolog B, vesicle trafficking protein)
- SETMAR (SET and mariner transposase domain methyltransferase)
- SLC67A1 (solute carrier family 67 member 1)
- SNF8 (SNF8 subunit of ESCRT-II)
- SP100 (SP100 nuclear body protein)
- TIPIN (TIMELESS interacting protein)
- TRADD (TNFRSF1A associated via death domain)
- TRIP10 (thyroid hormone receptor interactor 10)
- TRMT5 (tRNA methyltransferase 5)
- TTC9 (tetratricopeptide repeat domain 9)
- UBE2G2 (ubiquitin conjugating enzyme E2 G2)
- UBN1 (ubinuclein 1)
- VEZF1 (vascular endothelial zinc finger 1)
- WDR76 (WD repeat domain 76)
- WNK2 (WNK lysine deficient protein kinase 2)
